DNA-templated DNA replication maintenance of fidelity
Nakaseomyces glabratus CBS 138, Gene Ontology annotations

A DNA metabolic process that prevents or corrects errors to ensure that DNA is replicated accurately. Errors can be corrected either by intrinsic DNA polymerase proofreading activity or via mismatch repair.

Identifier: GO:0045005
Synonyms: DNA-dependent DNA replication maintenance of fidelity; maintenance of fidelity involved in DNA-dependent DNA replication
Parent terms: is a DNA metabolic process; part of DNA-templated DNA replication
Child terms with annotated genes: replication fork processing (14); mismatch repair involved in maintenance of fidelity involved in DNA-dependent DNA replication (1); cell cycle DNA replication maintenance of fidelity (8)
Aspect: biological process
Evidence codes: IEA electronic annotation

Genes annotated directly (2):
- CAGL0D04268g: acts upstream of or within, IEA
- CAGL0L08844g: acts upstream of or within, IEA

Further genes annotated to more specific terms (15):
- CAGL0J10208g
- CAGL0K05731g
- CAGL0L11198g
- CAGL0F06149g
- RAD50 (MRX complex DNA-binding subunit)
- CAGL0J06512g
- CAGL0A03256g
- CAGL0I05544g
- CAGL0G02211g
- CAGL0L04290g
- RPN10 (proteasome regulatory particle base subunit RPN10)
- YKU70 (ATP-dependent DNA helicase YKU70)
- CAGL0J01980g
- CAGL0L03454g
- CAGL0I02222g
